SDQR
Caenorhabditis elegans, Alliance of Genome Resources curated wild-type expression

Ant. lateral interneuron, process projects into ring

Identifier: WBbt:0004991
Parent terms: is a SDQ

Genes expressed here (64):
- ceh-74 (Homeobox domain-containing protein): (L4 larva Ce, in situ reporter) PMID:32814896
- ceh-58 (Homeobox domain-containing protein): (L4 larva Ce, expression assay) PMID:32814896
- unc-17 (Vesicular acetylcholine transporter unc-17): (Nematoda Life Stage, in situ reporter) PMID:26705699
- npr-1 (Neuropeptide receptor npr-1): (Nematoda Life Stage, in situ reporter) PMID:12410311
- ceh-14 (LIM/homeobox protein ceh-14): (Nematoda Life Stage, in situ reporter) PMID:33378642
- ceh-82 (Homeobox domain-containing protein): (L4 larva Ce, in situ reporter) PMID:32814896
- pkc-1 (Protein kinase C;Protein kinase C-like 1B): (Nematoda Life Stage, immunohistochemistry) PMID:8132661
- unc-86 (Transcription factor unc-86): (L4 larva Ce, expression assay) PMID:32814896; (Nematoda Life Stage, immunohistochemistry) PMID:2257628; 1 more
- lad-2 (Ig-like domain-containing protein;Neuroglian): (Nematoda Life Stage, immunohistochemistry) PMID:18195110; (Nematoda Life Stage, in situ reporter) PMID:33378642; 1 more
- lin-39 (Homeobox protein lin-39): (L4 larva Ce, in situ reporter) PMID:32814896; (Nematoda Life Stage, in situ reporter) PMID:35226663
- inx-7 (Innexin;Innexin-7): (Nematoda Life Stage, in situ reporter) PMID:19621339
- unc-7 (Innexin;Innexin unc-7): (Nematoda Life Stage, in situ reporter) PMID:19621339
- flp-12 (FMRF-Like Peptide): (Nematoda Life Stage, in situ reporter) PMID:15236235
- lin-14 (Protein lin-14): (Nematoda Life Stage, in situ reporter) PMID:22692424
- ani-1 (Anillin-like protein 1): (Nematoda Life Stage, in situ reporter) PMID:25843030
- lin-41 (Protein lin-41): (Nematoda Life Stage, in situ reporter) PMID:23599497; (Nematoda Life Stage, expression assay) PMID:35622497
- spp-3 (Saposin B-type domain-containing protein): (Nematoda Life Stage, in situ reporter) PMID:22677064
- lgc-55 (Ligand-Gated ion Channel): (Nematoda Life Stage, in situ reporter) PMID:19477154
- ceh-100 (Homeobox domain-containing protein): (L4 larva Ce, expression assay) PMID:32814896
- ceh-44 (Homeobox protein cut-like ceh-44): (L4 larva Ce, expression assay) PMID:32814896
- ceh-48 (One cut domain family member): (L4 larva Ce, in situ reporter) PMID:32814896
- ceh-18 (Homeobox protein ceh-18;POU domain protein): (L4 larva Ce, in situ reporter) PMID:32814896
- unc-62 (Homeobox protein unc-62): (L4 larva Ce, in situ reporter) PMID:32814896
- unc-32 (V-type proton ATPase 116 kDa subunit a 1): (Nematoda Life Stage, in situ reporter) PMID:11110798
- dyc-1 (Dystrophin-like protein 1): (Nematoda Life Stage, in situ reporter) PMID:18094057
- mec-1 (BPTI/Kunitz inhibitor domain-containing protein;CRE-MEC-1 protein;Papilin): (Nematoda Life Stage, in situ reporter) PMID:15572111
- nck-1 (NCK (Non-Catalytic region of tyrosine Kinase) adaptor protein family): (Nematoda Life Stage, in situ reporter) PMID:21443870
- fmi-1 (Cadherin EGF LAG seven-pass G-type receptor fmi-1): (Nematoda Life Stage, in situ reporter) PMID:20876647
- acr-2 (Acetylcholine receptor subunit beta-type acr-2): (Nematoda Life Stage, immunohistochemistry) PMID:23516296
- ahr-1 (Aryl hydrocarbon receptor protein 1): (Nematoda Life Stage, in situ reporter) PMID:15136141
- pig-1 (Maternal embryonic leucine zipper kinase): (Nematoda Life Stage, in situ reporter) PMID:16774992
- cam-1 (Tyrosine-protein kinase receptor cam-1): (Nematoda Life Stage, in situ reporter) PMID:10556063
- let-7 (ncRNA): (Nematoda Life Stage, in situ reporter) PMID:23599497
- ser-2 (G-protein coupled receptors family 1 profile domain-containing protein;Tyramine receptor Ser-2): (Nematoda Life Stage, in situ reporter) PMID:14568548; (Nematoda Life Stage, in situ reporter) PMID:19477154
- ceh-41 (Homeobox domain-containing protein): (L4 larva Ce, in situ reporter) PMID:32814896
- scc-1 (Sister chromatid cohesion protein 1): (Nematoda Life Stage, immunohistochemistry) PMID:12808038
- gcy-35 (Guanylate cyclase domain-containing protein;Soluble guanylate cyclase gcy-35): (Nematoda Life Stage, in situ reporter) PMID:15220933; (Nematoda Life Stage, in situ reporter) PMID:15203005; 1 more
- lin-4 (ncRNA): (Nematoda Life Stage, in situ reporter) PMID:22692424
- ceh-89 (Homeodomain-only protein): (L4 larva Ce, expression assay) PMID:32814896
- sprr-2 (Sex peptide receptor-related protein 2): (Nematoda Life Stage, in situ reporter) PMID:30779740
- tyra-3 (G-protein coupled receptors family 1 profile domain-containing protein): (Nematoda Life Stage, in situ reporter) PMID:21412235
- ceh-21 (Homeobox protein ceh-21): (L4 larva Ce, in situ reporter) PMID:32814896
- unc-2 (Voltage-dependent calcium channel type A subunit alpha-1): (Nematoda Life Stage, in situ reporter) PMID:12878695
- ceh-88 (Homeobox domain-containing protein): (L4 larva Ce, in situ reporter) PMID:32814896
- zag-1 (Zinc finger E-box-binding homeobox protein zag-1): (L4 larva Ce, in situ reporter) PMID:32814896
- ceh-38 (Homeobox protein ceh-38;One cut domain family member): (L4 larva Ce, in situ reporter) PMID:32814896
- ceh-43 (Homeobox domain-containing protein;Homeobox protein ceh-43): (L4 larva Ce, in situ reporter) PMID:32814896
- lgc-37 (Ligand-Gated ion Channel): (Nematoda Life Stage, in situ reporter) PMID:27740909
- ceh-30 (Homeobox protein ceh-30): (L4 larva Ce, in situ reporter) PMID:32814896
- gab-1 (Gamma-aminobutyric acid receptor subunit beta): (Nematoda Life Stage, in situ reporter) PMID:27740909
- madd-2 (E3 ubiquitin-protein ligase TRIM9): (Nematoda Life Stage, in situ reporter) PMID:20627078
- egl-21 (Carboxypeptidase E): (Nematoda Life Stage, in situ reporter) PMID:12657671
- ceh-39 (Homeobox protein ceh-39): (L4 larva Ce, in situ reporter) PMID:32814896
- unc-36 (Voltage-dependent calcium channel unc-36): (Nematoda Life Stage, in situ reporter) PMID:16838374
- egl-6 (G-protein coupled receptors family 1 profile domain-containing protein): (Nematoda Life Stage, in situ reporter) PMID:18806786
- cho-1 (High-affinity choline transporter 1): (Nematoda Life Stage, in situ reporter) PMID:33378642; (Nematoda Life Stage, in situ reporter) PMID:26705699
- unc-8 (Degenerin unc-8): (Nematoda Life Stage, in situ reporter) PMID:33378642
- unc-9 (Innexin;Innexin unc-9): (Nematoda Life Stage, in situ reporter) PMID:19621339
- unc-69 (Short coiled-coil protein;Short coiled-coil protein homolog): (Nematoda Life Stage, in situ reporter) PMID:16725058
- mpz-1 (PDZ domain-containing protein): (Nematoda Life Stage, in situ reporter) PMID:16890216
- unc-47 (Vesicular GABA transporter): (Nematoda Life Stage, in situ reporter) PMID:27740909; (Nematoda Life Stage, in situ reporter) PMID:23028368
- ceh-31 (Homeobox protein ceh-31): (L4 larva Ce, in situ reporter) PMID:32814896
- exc-7 (RRM domain-containing protein): (newly molted young adult hermaphrodite Ce, expression assay) PMID:32550450
- ceh-20 (Homeobox protein ceh-20): (L4 larva Ce, expression assay) PMID:32814896
